# structural constituent of postsynapse (GO:0099186)

Organism: Homo sapiens
Source: miEAA, GO Annotations indirect mature

microRNAs (6):
hsa-miR-1-3p, hsa-miR-16-5p, hsa-miR-193b-3p, hsa-miR-218-5p, hsa-miR-615-3p, hsa-miR-93-3p
